polyadenylation-dependent ncRNA catabolic process
Candidozyma auris, Gene Ontology annotations

The chemical reactions and pathways resulting in the breakdown of a noncoding RNA (ncRNA) molecule, initiated by the enzymatic addition of a sequence of adenylyl residues (polyadenylation) at the 3' end the target ncRNA.

Identifier: GO:0043634
Parent terms: is a polyadenylation-dependent RNA catabolic process
Aspect: biological process
Evidence codes: IEA electronic annotation

Genes annotated directly (1):
- B9J08_004523: acts upstream of or within, IEA
